Organism: Homo sapiens
Source: ChEA3 tissue library, prostate
Content: genes co-expressed with the factor in samples of this tissue

Co-expressed genes (300):
RPL23AP35, KASH5, ANKRD20A9P, WASF1P1, C10orf53, AC073052.1, AC067945.3, NDST4, AC012513.4, MTND5P19, MTND5P28, AC079807.3, RP13-1056D16.2, RP11-805L22.2, RP11-507M3.1, MTND4P26, MTND5P18, MTND3P2, MTND5P14, C1orf146, MTND5P35, TSPYL6, RPL21P32, VWC2L, RP11-426K3.1,
UBE2D3P2, RDH8, MTCO2P16, PPP2R2DP1, AC124914.3, MTND4P10, MTATP6P17, LYARP1, ATP5PBP4, COX6CP14, COL6A4P1, POLHP1, RP11-395P16.1, AC019181.3, RPL23AP36, FUCA1P1, MTATP6P16, OR2G1P, AC007279.2, CTD-2272D18.2, AC140076.1, SEC13P1, MTCO3P43, ATP5MC2P3, AGPS-DT,
AC004980.9, FAM228A, ECEL1P2, MTND5P30, MTCO1P17, AC073410.1, CTD-2248H3.1, RP11-479F13.1, AC009303.3, RPL18AP7, CLRN1, MTATP6P26, AC094019.4, MTCO3P17, AL132640.1, ABCG8, CHCHD2P5, MTCO2P17, AC105402.2, RP11-739N20.3, AC002127.2, AC121251.1, MGAT4EP, AC005042.2, DUTP6,
RP11-537E18.1, AC074117.13, RP11-690I21.1, RP11-586E1.1, RP11-1029M24.4, RP5-1087E8.2, PGAM1P4, ARPC3P2, ASS1P2, AC013399.3, EMX1, AC009336.19, PDCL3P6, AC073415.2, AC092798.2, VSX1, KCNE1, EEF1B2P7, CHRND, MTND5P9, AC108463.2, C2orf66, SLC16A1P1, AKR7A2P1, AC008280.1,
HDAC1P2, AC105402.3, RP11-173A6.2, SNX18P4, AC109829.1, MTCO1P21, RP11-365O16.5, PHB1P11, NXPH2, RP11-287D1.3, RP11-565J7.1, FTH1P3, PLGLA, OSTCP2, RP11-289A15.1, MTND6P9, RPL34P6, MTND3P5, CLEC4M, RP11-815I22.1, LCE5A, TMSB10P1, CTD-2342N23.2, NTSR2, AC114760.1,
MTCO1P54, AC019070.1, AC064836.3, RP11-32P22.1, OR2M4, MTND4P23, AC066692.3, AC016717.1, AC108032.1, GS1-304P7.2, SMARCE1P6, HMGB1P27, DPPA3P1, RP11-136C24.1, RP11-311B14.1, IL19, AC110754.3, AC007559.1, GLULP6, AC092162.2, RP11-6C10.1, AC074290.1, ECEL1P1, RP4-775D17.1, RP11-562I5.2,
MTND4LP14, AC083855.5, OR2L3, RP3-435K13.1, LYZL4, AC068135.1, ATP6V0E1P2, RPS29P6, RP11-107G24.3, RP11-46A10.8, NDUFA3P3, RP11-88L20.1, RP11-488L18.6, MTND6P24, RP11-393M18.5, AC104306.1, GHC-210E9.2, RP11-439E19.6, SLAMF6P1, DYNLT3P2, RPL23AP92, AC018867.1, AC010150.1, AC098828.3, AC006461.2,
CPO, PTGES3P2, RPL5P7, KRT18P52, PCED1CP, SULT6B1, AC005539.2, RP11-548N1.1, OR2L9P, RP11-488L18.3, RP11-341N2.5, RP11-423F24.3, UBBP2, SNRPFP4, RP4-612B18.1, RP11-564A8.8, MYL6BP1, SETP9, USP29, AC006994.1, RP11-27M5.1, RP11-349N19.2, FDPSP1, CFAP141, DPPA2P2,
SCGB2B2, TGIF2P1, SETP8, LINC02898, NEK10, AC067940.1, KB-1592A4.16, RP11-134C1.1, AC093162.3, MTND5P5, AK2P2, RPS20P15, RP11-466F5.4, RP11-55K22.2, SLC22A13, SULT1C2P2, TAF13P2, AC011742.3, LYG2, RP11-512G4.1, AC017078.1, AC079248.1, UQCRBP2, SPMIP3, RP11-68I18.2,
RP11-203I2.2, RP11-760D2.13, RP5-926E3.1, KRT8P15, RPL23AP60, AC008171.1, LIMS4, EEF1A1P32, MTND3P17, RP11-629F19.1, SLC22A14, SAP18P3, OR2T8, OR2AK2, TARBP1, AC079753.4, MIX23P3, RP4-631H13.4, AC073069.2, RP11-466F5.3, OR2L1P, RP4-800M22.4, GPR75-ASB3, AC009477.7, RP11-565P22.6,
RP11-291L19.1, HNRNPA1P47, AC068042.1, KRT18P17, RP11-214J9.1, PLGLB1, VWA3B, HSPE1P13, TPRX1, FCRL4, GMCL1P2, AXDND1, HECW1, CTA-215D11.4, AADACL3, OR2T32P, CYCSP10, AC097523.1, BOLA2P2, RPL23AP23, TPM4P1, AC017028.1, OR9R1P, RP11-363I22.3, OR2L8,
OR7E121P, OR7E28P, TPMTP2, RPS17P8, NLRP11, AC007389.1, NRBF2P2, MTND5P21, FOXE3, RP11-98P2.1, ANKAR, NPM1P48, AC092641.2, AC069154.4, PRDM7, DUSP5P1, SIGLEC8, BEST2, AC093142.2, CYCSP4, NPHP1, PDC, RP11-448G4.2, RAB6D, CCDC148

Transcription factor: NR2E1 (nuclear receptor subfamily 2 group E member 1)
